competitive fitness: decreased (part 24 of 27)
Saccharomyces cerevisiae S288C, Saccharomyces Genome Database phenotype annotations

The ability of a mutant strain to grow or survive under conditions of direct competition with wild type or other mutants.

Child terms with annotated genes: competitive fitness: decreased (ethanol) (1102); competitive fitness: decreased (nystatin) (126); competitive fitness: decreased (sodium chloride) (94); competitive fitness: decreased (galactose) (20); competitive fitness: decreased (glucitol) (15)

Genes whose perturbation gives this phenotype, continued:
- VPS53: null, homozygous diploid, competitive growth, YPD, Relative fitness score: 0.864 PMID:15716499; null, competitive growth, minimal medium, Relative fitness score: 0.568 PMID:18622397
- VPS54: null, homozygous diploid, competitive growth, YPD PMID:23103169; null, homozygous diploid, competitive growth, glycerol medium (YPG) PMID:23103169; null, homozygous diploid, competitive growth, rich medium (YPD) w/6% ethanol (ETH) PMID:23103169; 2 more
- VPS55: null, competitive growth, minimal medium, Relative fitness score: 0.977 PMID:18622397
- VPS60: null, competitive growth, minimal medium, Relative fitness score: 0.96 PMID:18622397; null, homozygous diploid, competitive growth, synthetic complete medium (SC) PMID:23103169; null, homozygous diploid, competitive growth, synthetic oak exudate medium (OAK) PMID:23103169
- VPS61: null, homozygous diploid, competitive growth, YPD, Relative fitness score: 0.89 PMID:15716499; null, homozygous diploid, competitive growth, YPD (16 h) PMID:16738548; null, homozygous diploid, competitive growth, YPD PMID:23103169; 4 more
- VPS62: null, competitive growth, minimal medium, Relative fitness score: 0.966 PMID:18622397; null, homozygous diploid, competitive growth, glycerol medium (YPG) PMID:23103169; null, homozygous diploid, competitive growth, conditions that mimic Phase II of a batch fermentation (equi PMID:24040173
- VPS63: null, homozygous diploid, competitive growth, YPD, Relative fitness score: 0.854 PMID:15716499; null, homozygous diploid, competitive growth, YPD (16 h) PMID:16738548; null, competitive growth, minimal medium, Relative fitness score: 0.834 PMID:18622397; 5 more
- VPS64: null, homozygous diploid, competitive growth, YPD, Relative fitness score: 0.925 PMID:15716499; null, competitive growth, minimal medium, Relative fitness score: 0.748 PMID:18622397; overexpression, competitive growth, decreased abundance within the barFLEX overexpression collection arrayed after 20 generations of poo PMID:23050238
- VPS65: null, homozygous diploid, competitive growth, YPD, Relative fitness score: 0.779 PMID:15716499; null, homozygous diploid, competitive growth, YPD PMID:23103169; null, homozygous diploid, competitive growth, glycerol medium (YPG) PMID:23103169; 3 more
- VPS68: null, competitive growth, minimal medium, Relative fitness score: 0.973 PMID:18622397; null, homozygous diploid, competitive growth, synthetic oak exudate medium (OAK) PMID:23103169; null, homozygous diploid, competitive growth, conditions that mimic Phase II of a batch fermentation (equi PMID:24040173
- VPS69: null, homozygous diploid, competitive growth, YPD, Relative fitness score: 0.891 PMID:15716499; null, homozygous diploid, competitive growth, YPD (16 h) PMID:16738548; null, homozygous diploid, competitive growth, YPD PMID:23103169; 4 more
- VPS70: null, competitive growth, minimal medium, Relative fitness score: 0.99 PMID:18622397; null, homozygous diploid, competitive growth, glycerol medium (YPG) PMID:23103169; null, homozygous diploid, competitive growth, synthetic complete medium (SC) PMID:23103169
- VPS71: null, homozygous diploid, competitive growth, YPD, Relative fitness score: 0.948 PMID:15716499; null, competitive growth, minimal medium, Relative fitness score: 0.866 PMID:18622397; null, homozygous diploid, competitive growth, YPD PMID:23103169; 2 more
- VPS72: null, homozygous diploid, competitive growth, YPD, Relative fitness score: 0.939 PMID:15716499; null, homozygous diploid, competitive growth, YPD (16 h) PMID:16738548; null, competitive growth, minimal medium, Relative fitness score: 0.886 PMID:18622397; 3 more
- VPS73: null, competitive growth, minimal medium, Relative fitness score: 0.994 PMID:18622397
- VPS74: null, systematic mutation set, alkaline conditions (pH 8) PMID:12140549; null, homozygous diploid, competitive growth, YPD, Relative fitness score: 0.975 PMID:15716499; null, homozygous diploid, competitive growth, YPD PMID:23103169; 3 more
- VPS75: null, homozygous diploid, competitive growth, YPD, Relative fitness score: 0.806 PMID:15716499; null, competitive growth, minimal medium, Relative fitness score: 0.93 PMID:18622397
- VPS8: null, competitive growth, minimal medium, Relative fitness score: 0.69 PMID:18622397; null, homozygous diploid, competitive growth, YPD PMID:23103169; null, homozygous diploid, competitive growth, glycerol medium (YPG) PMID:23103169; 3 more
- VPS9: null, homozygous diploid, competitive growth, YPD, Relative fitness score: 0.937 PMID:15716499; null, homozygous diploid, competitive growth, YPD (16 h) PMID:16738548; null, competitive growth, minimal medium, Relative fitness score: 0.787 PMID:18622397; 5 more
- VRG4: reduction of function, competitive growth, minimal medium, Relative fitness score: 0.989 PMID:18622397
- VRP1: null, homozygous diploid, competitive growth, YPD, Relative fitness score: 0.884 PMID:15716499; null, competitive growth, minimal medium, Relative fitness score: 0.708 PMID:18622397; null, homozygous diploid, competitive growth, YPD PMID:23103169; 4 more
- VSB1 (Vsb1p): null, competitive growth, minimal medium, Relative fitness score: 0.977 PMID:18622397; overexpression, competitive growth, decreased abundance within the barFLEX overexpression collection arrayed after 20 generations of poo PMID:23050238; null, homozygous diploid, competitive growth, synthetic complete medium (SC) PMID:23103169
- VTA1: null, competitive growth, minimal medium, Relative fitness score: 0.963 PMID:18622397; null, homozygous diploid, competitive growth, synthetic oak exudate medium (OAK) PMID:23103169; null, homozygous diploid, competitive growth, conditions that mimic Phase II of a batch fermentation (equi PMID:24040173
- VTC1: null, systematic mutation set, alkaline conditions (pH 8) PMID:12140549; null, competitive growth, minimal medium, Relative fitness score: 0.937 PMID:18622397; null, homozygous diploid, competitive growth, YPD PMID:23103169; 2 more
- VTC2: null, competitive growth, minimal medium, Relative fitness score: 0.983 PMID:18622397; null, homozygous diploid, competitive growth, glycerol medium (YPG) PMID:23103169; null, homozygous diploid, competitive growth, rich medium (YPD) w/6% ethanol (ETH) PMID:23103169; 1 more
- VTC4: null, competitive growth, minimal medium, Relative fitness score: 0.936 PMID:18622397; null, homozygous diploid, competitive growth, synthetic complete medium (SC) PMID:23103169; null, classical genetics, observed after 3 or more days of co-culture with wt cells in rich medium PMID:27072996
- VTC5: null, competitive growth, minimal medium, Relative fitness score: 0.996 PMID:18622397
- VTH2: overexpression, competitive growth, decreased abundance within the barFLEX overexpression collection arrayed after 20 generations of poo PMID:23050238
- VTS1: null, homozygous diploid, competitive growth, YPD, Relative fitness score: 0.961 PMID:15716499; null, competitive growth, minimal medium, Relative fitness score: 0.908 PMID:18622397; overexpression, competitive growth, decreased abundance within the barFLEX overexpression collection arrayed after 20 generations of poo PMID:23050238; 4 more
- WAR1: null, competitive growth, minimal medium, Relative fitness score: 0.997 PMID:18622397; null, homozygous diploid, competitive growth, synthetic oak exudate medium (OAK) PMID:23103169
- WBP1: reduction of function, competitive growth, minimal medium, Relative fitness score: 0.991 PMID:18622397
- WHI2: null, competitive growth, minimal medium, Relative fitness score: 0.661 PMID:18622397
- WHI3: null, homozygous diploid, competitive growth, YPD, Relative fitness score: 0.964 PMID:15716499; null, homozygous diploid, competitive growth, YPD (16 h) PMID:16738548; null, competitive growth, minimal medium, Relative fitness score: 0.868 PMID:18622397; 6 more
- WHI4: null, competitive growth, minimal medium, Relative fitness score: 0.99 PMID:18622397; overexpression, competitive growth, decreased abundance within the barFLEX overexpression collection arrayed after 20 generations of poo PMID:23050238; null, homozygous diploid, competitive growth, conditions that mimic Phase II of a batch fermentation (equi PMID:24040173
- WHI5: null, competitive growth, minimal medium, Relative fitness score: 0.978 PMID:18622397; overexpression, competitive growth, decreased abundance within the barFLEX overexpression collection arrayed after 20 generations of poo PMID:23050238; null, homozygous diploid, competitive growth, YPD PMID:23103169; 3 more
- WRS1: reduction of function, competitive growth, minimal medium, Relative fitness score: 0.967 PMID:18622397
- WSC2: null, systematic mutation set, alkaline conditions (pH 8) PMID:12140549; overexpression, competitive growth, decreased abundance within the barFLEX overexpression collection arrayed after 20 generations of poo PMID:23050238; null, homozygous diploid, competitive growth, synthetic oak exudate medium (OAK) PMID:23103169; 1 more
- WSC3: null, competitive growth, minimal medium, Relative fitness score: 0.991 PMID:18622397
- WSC4: null, competitive growth, minimal medium, Relative fitness score: 0.968 PMID:18622397
- WSS1: null, homozygous diploid, competitive growth, YPD, Relative fitness score: 0.907 PMID:15716499; null, homozygous diploid, competitive growth, YPD (16 h) PMID:16738548; null, competitive growth, minimal medium, Relative fitness score: 0.92 PMID:18622397; 4 more
- WWM1: null, competitive growth, minimal medium, Relative fitness score: 0.932 PMID:18622397
- XBP1: null, competitive growth, minimal medium, Relative fitness score: 0.987 PMID:18622397
- XKS1: null, competitive growth, minimal medium, Relative fitness score: 0.976 PMID:18622397
- XPT1: null, competitive growth, minimal medium, Relative fitness score: 0.961 PMID:18622397
- XRN1: null, competitive growth, minimal medium, Relative fitness score: 0.58 PMID:18622397
- XRS2 (Xrs2p): null, homozygous diploid, competitive growth, YPD, Relative fitness score: 0.886 PMID:15716499; null, competitive growth, minimal medium, Relative fitness score: 0.684 PMID:18622397; overexpression, competitive growth, decreased abundance within the barFLEX overexpression collection arrayed after 20 generations of poo PMID:23050238; 5 more
- YAE1: reduction of function, competitive growth, minimal medium, Relative fitness score: 0.995 PMID:18622397
- YAF9 (YEATS domain-containing protein YAF9): null, homozygous diploid, competitive growth, YPD, Relative fitness score: 0.925 PMID:15716499; null, homozygous diploid, competitive growth, YPD (16 h) PMID:16738548; null, competitive growth, minimal medium, Relative fitness score: 0.681 PMID:18622397; 4 more
- YAK1: null, competitive growth, minimal medium, Relative fitness score: 0.997 PMID:18622397
- YAL004W: null, homozygous diploid, competitive growth, glycerol medium (YPG) PMID:23103169; null, homozygous diploid, competitive growth, synthetic oak exudate medium (OAK) PMID:23103169
- YAL042C-A: null, competitive growth, minimal medium, Relative fitness score: 0.995 PMID:18622397
- YAL056C-A: null, competitive growth, minimal medium, Relative fitness score: 0.997 PMID:18622397; null, homozygous diploid, competitive growth, YPD PMID:23103169
- YAP1: null, competitive growth, minimal medium, Relative fitness score: 0.956 PMID:18622397; null, homozygous diploid, competitive growth, YPD PMID:23103169; null, homozygous diploid, competitive growth, synthetic complete medium (SC) PMID:23103169; 1 more
- YAP1801: null, competitive growth, minimal medium, Relative fitness score: 0.967 PMID:18622397
- YAP1802: null, competitive growth, minimal medium, Relative fitness score: 0.977 PMID:18622397; null, homozygous diploid, competitive growth, synthetic oak exudate medium (OAK) PMID:23103169; null, homozygous diploid, competitive growth, conditions that mimic Phase II of a batch fermentation (equi PMID:24040173
- YAP3 (Yap3p): null, systematic mutation set, alkaline conditions (pH 8) PMID:12140549; null, competitive growth, minimal medium, Relative fitness score: 0.963 PMID:18622397
- YAP6: null, competitive growth, minimal medium, Relative fitness score: 0.999 PMID:18622397
- YAR1: null, homozygous diploid, competitive growth, YPD, Relative fitness score: 0.816 PMID:15716499; null, competitive growth, minimal medium, Relative fitness score: 0.738 PMID:18622397; null, homozygous diploid, competitive growth, YPD PMID:23103169; 3 more
- YAT1: null, competitive growth, minimal medium, Relative fitness score: 0.968 PMID:18622397
- YBL028C (ribosome biogenesis protein): null, competitive growth, minimal medium, Relative fitness score: 0.93 PMID:18622397
- YBL029W: overexpression, competitive growth, decreased abundance within the barFLEX overexpression collection arrayed after 20 generations of poo PMID:23050238; null, homozygous diploid, competitive growth, conditions that mimic Phase II of a batch fermentation (equi PMID:24040173
- YBL044W: null, homozygous diploid, competitive growth, synthetic oak exudate medium (OAK) PMID:23103169
- YBL053W: null, competitive growth, minimal medium, Relative fitness score: 0.989 PMID:18622397
- YBL062W: null, systematic mutation set, alkaline conditions (pH 8) PMID:12140549; null, homozygous diploid, competitive growth, YPD PMID:23103169; null, homozygous diploid, competitive growth, glycerol medium (YPG) PMID:23103169; 1 more
- YBL065W: null, systematic mutation set, synthetic complete medium (SC) PMID:12140549; null, systematic mutation set, synthetic medium (synthetic complete - thr medium) PMID:12140549; null, competitive growth, minimal medium, Relative fitness score: 0.999 PMID:18622397
- YBL070C: null, competitive growth, minimal medium, Relative fitness score: 0.999 PMID:18622397
- YBL071C: null, homozygous diploid, competitive growth, YPD (16 h) PMID:16738548; null, competitive growth, minimal medium, Relative fitness score: 0.972 PMID:18622397; null, homozygous diploid, competitive growth, YPD PMID:23103169; 4 more
- YBL081W: null, competitive growth, minimal medium, Relative fitness score: 0.948 PMID:18622397
- YBL083C: null, systematic mutation set, alkaline conditions (pH 8) PMID:12140549; null, homozygous diploid, competitive growth, YPD PMID:23103169; null, homozygous diploid, competitive growth, glycerol medium (YPG) PMID:23103169; 3 more
- YBL094C: null, competitive growth, minimal medium, Relative fitness score: 0.992 PMID:18622397
- YBL096C: null, competitive growth, minimal medium, Relative fitness score: 0.98 PMID:18622397; null, homozygous diploid, competitive growth, glycerol medium (YPG) PMID:23103169
- YBL100C: null, competitive growth, minimal medium, Relative fitness score: 0.999 PMID:18622397; null, homozygous diploid, competitive growth, YPD PMID:23103169; null, homozygous diploid, competitive growth, glycerol medium (YPG) PMID:23103169; 2 more
- YBP1: null, competitive growth, minimal medium, Relative fitness score: 0.965 PMID:18622397
- YBP2: null, competitive growth, minimal medium, Relative fitness score: 0.989 PMID:18622397; null, homozygous diploid, competitive growth, YPD PMID:23103169; null, homozygous diploid, competitive growth, rich medium (YPD) w/6% ethanol (ETH) PMID:23103169; 1 more
- YBR012C: null, competitive growth, minimal medium, Relative fitness score: 0.999 PMID:18622397
- YBR013C: null, competitive growth, minimal medium, Relative fitness score: 0.964 PMID:18622397
- YBR027C: null, competitive growth, minimal medium, Relative fitness score: 0.991 PMID:18622397; null, homozygous diploid, competitive growth, YPD PMID:23103169; null, homozygous diploid, competitive growth, synthetic oak exudate medium (OAK) PMID:23103169
- YBR062C: null, competitive growth, minimal medium, Relative fitness score: 0.967 PMID:18622397
- YBR099C: null, homozygous diploid, competitive growth, YPD (16 h) PMID:16738548; null, competitive growth, minimal medium, Relative fitness score: 0.907 PMID:18622397; null, homozygous diploid, competitive growth, YPD PMID:23103169; 3 more
- YBR113W: null, competitive growth, minimal medium, Relative fitness score: 0.999 PMID:18622397; null, homozygous diploid, competitive growth, glycerol medium (YPG) PMID:23103169; null, homozygous diploid, competitive growth, rich medium (YPD) w/6% ethanol (ETH) PMID:23103169; 1 more
- YBR134W: null, systematic mutation set, alkaline conditions (pH 8) PMID:12140549; null, systematic mutation set, synthetic complete medium (SC) PMID:12140549; null, competitive growth, minimal medium, Relative fitness score: 0.996 PMID:18622397; 1 more
- YBR144C (uncharacterized protein): null, competitive growth, minimal medium, Relative fitness score: 0.995 PMID:18622397
- YBR174C: null, competitive growth, minimal medium, Relative fitness score: 0.911 PMID:18622397; null, homozygous diploid, competitive growth, YPD PMID:23103169; null, homozygous diploid, competitive growth, glycerol medium (YPG) PMID:23103169; 3 more
- YBR197C: null, competitive growth, minimal medium, Relative fitness score: 0.988 PMID:18622397; null, homozygous diploid, competitive growth, synthetic oak exudate medium (OAK) PMID:23103169
- YBR206W: null, competitive growth, minimal medium, Relative fitness score: 0.981 PMID:18622397
- YBR209W: null, competitive growth, minimal medium, Relative fitness score: 0.98 PMID:18622397
- YBR219C: null, competitive growth, minimal medium, Relative fitness score: 0.99 PMID:18622397
- YBR220C (uncharacterized protein): null, competitive growth, minimal medium, Relative fitness score: 0.998 PMID:18622397
- YBR224W: null, competitive growth, minimal medium, Relative fitness score: 0.943 PMID:18622397; null, homozygous diploid, competitive growth, glycerol medium (YPG) PMID:23103169; null, homozygous diploid, competitive growth, rich medium (YPD) w/6% ethanol (ETH) PMID:23103169; 1 more
- YBR225W: null, competitive growth, minimal medium, Relative fitness score: 0.945 PMID:18622397; null, homozygous diploid, competitive growth, YPD PMID:23103169; null, homozygous diploid, competitive growth, glycerol medium (YPG) PMID:23103169; 2 more
- YBR226C: null, homozygous diploid, competitive growth, YPD PMID:23103169; null, homozygous diploid, competitive growth, glycerol medium (YPG) PMID:23103169; null, homozygous diploid, competitive growth, rich medium (YPD) w/6% ethanol (ETH) PMID:23103169; 1 more
- YBR242W: null, competitive growth, minimal medium, Relative fitness score: 0.97 PMID:18622397
- YBR277C: null, homozygous diploid, competitive growth, YPD (16 h) PMID:16738548; null, competitive growth, minimal medium, Relative fitness score: 0.98 PMID:18622397; null, homozygous diploid, competitive growth, synthetic oak exudate medium (OAK) PMID:23103169
- YBR284W: null, competitive growth, minimal medium, Relative fitness score: 0.999 PMID:18622397; null, homozygous diploid, competitive growth, rich medium (YPD) w/6% ethanol (ETH) PMID:23103169; null, homozygous diploid, competitive growth, conditions that mimic Phase II of a batch fermentation (equi PMID:24040173
- YBR287W: null, competitive growth, minimal medium, Relative fitness score: 0.998 PMID:18622397
- YBR292C (uncharacterized protein): null, competitive growth, minimal medium, Relative fitness score: 0.975 PMID:18622397; null, homozygous diploid, competitive growth, rich medium (YPD) w/6% ethanol (ETH) PMID:23103169; null, homozygous diploid, competitive growth, synthetic oak exudate medium (OAK) PMID:23103169
- YBR300C: null, homozygous diploid, competitive growth, rich medium (YPD) w/6% ethanol (ETH) PMID:23103169; null, homozygous diploid, competitive growth, synthetic oak exudate medium (OAK) PMID:23103169
- YBT1: null, competitive growth, minimal medium, Relative fitness score: 0.969 PMID:18622397
- YCF1: null, competitive growth, minimal medium, Relative fitness score: 0.995 PMID:18622397
- YCH1 (phosphatase YCH1): null, competitive growth, minimal medium, Relative fitness score: 0.996 PMID:18622397
- YCK1: null, competitive growth, minimal medium, Relative fitness score: 0.917 PMID:18622397; null, homozygous diploid, competitive growth, glycerol medium (YPG) PMID:23103169; null, homozygous diploid, competitive growth, synthetic complete medium (SC) PMID:23103169
- YCK2: null, competitive growth, minimal medium, Relative fitness score: 0.979 PMID:18622397; null, homozygous diploid, competitive growth, rich medium (YPD) w/6% ethanol (ETH) PMID:23103169; null, homozygous diploid, competitive growth, synthetic complete medium (SC) PMID:23103169
- YCK3: null, systematic mutation set, synthetic complete medium (SC) PMID:12140549; null, competitive growth, minimal medium, Relative fitness score: 0.96 PMID:18622397; null, homozygous diploid, competitive growth, glycerol medium (YPG) PMID:23103169; 2 more
- YCL001W-A: null, competitive growth, minimal medium, Relative fitness score: 0.988 PMID:18622397; null, homozygous diploid, competitive growth, YPD PMID:23103169; null, homozygous diploid, competitive growth, glycerol medium (YPG) PMID:23103169; 2 more
- YCL007C: null, homozygous diploid, competitive growth, YPD, Relative fitness score: 0.862 PMID:15716499; null, homozygous diploid, competitive growth, YPD PMID:23103169; null, homozygous diploid, competitive growth, glycerol medium (YPG) PMID:23103169; 3 more
- YCL022C: null, competitive growth, minimal medium, Relative fitness score: 0.994 PMID:18622397; null, homozygous diploid, competitive growth, synthetic complete medium (SC) PMID:23103169
- YCL046W: null, competitive growth, minimal medium, Relative fitness score: 0.99 PMID:18622397
- YCL075W: null, competitive growth, minimal medium, Relative fitness score: 0.962 PMID:18622397
- YCR006C (uncharacterized protein): null, homozygous diploid, competitive growth, synthetic complete medium (SC) PMID:23103169
- YCR022C (uncharacterized protein): null, homozygous diploid, competitive growth, synthetic oak exudate medium (OAK) PMID:23103169
- YCR023C (uncharacterized protein): null, competitive growth, minimal medium, Relative fitness score: 0.991 PMID:18622397; null, homozygous diploid, competitive growth, synthetic oak exudate medium (OAK) PMID:23103169
- YCR025C: null, homozygous diploid, competitive growth, rich medium (YPD) w/6% ethanol (ETH) PMID:23103169; null, homozygous diploid, competitive growth, synthetic oak exudate medium (OAK) PMID:23103169; null, homozygous diploid, competitive growth, conditions that mimic Phase II of a batch fermentation (equi PMID:24040173
- YCR043C: null, competitive growth, minimal medium, Relative fitness score: 0.966 PMID:18622397
- YCR049C: null, homozygous diploid, competitive growth, rich medium (YPD) w/6% ethanol (ETH) PMID:23103169; null, homozygous diploid, competitive growth, synthetic oak exudate medium (OAK) PMID:23103169
- YCR050C: null, competitive growth, minimal medium, Relative fitness score: 0.993 PMID:18622397; null, homozygous diploid, competitive growth, glycerol medium (YPG) PMID:23103169; null, homozygous diploid, competitive growth, rich medium (YPD) w/6% ethanol (ETH) PMID:23103169; 1 more
- YCR085W: null, competitive growth, minimal medium, Relative fitness score: 0.992 PMID:18622397; null, homozygous diploid, competitive growth, rich medium (YPD) w/6% ethanol (ETH) PMID:23103169; null, homozygous diploid, competitive growth, synthetic oak exudate medium (OAK) PMID:23103169
- YCR087C-A: null, competitive growth, minimal medium, Relative fitness score: 0.99 PMID:18622397; null, homozygous diploid, competitive growth, rich medium (YPD) w/6% ethanol (ETH) PMID:23103169; null, homozygous diploid, competitive growth, synthetic oak exudate medium (OAK) PMID:23103169
- YCR087W: null, competitive growth, minimal medium, Relative fitness score: 0.993 PMID:18622397; null, homozygous diploid, competitive growth, YPD PMID:23103169; null, homozygous diploid, competitive growth, glycerol medium (YPG) PMID:23103169; 2 more
- YCR102W-A: null, competitive growth, minimal medium, Relative fitness score: 0.941 PMID:18622397
- YDC1: null, competitive growth, minimal medium, Relative fitness score: 0.974 PMID:18622397
- YDJ1: null, homozygous diploid, competitive growth, YPD, Relative fitness score: 0.897 PMID:15716499; null, competitive growth, minimal medium, Relative fitness score: 0.543 PMID:18622397; null, homozygous diploid, competitive growth, YPD PMID:23103169; 4 more
- YDL011C: null, competitive growth, minimal medium, Relative fitness score: 0.991 PMID:18622397; null, homozygous diploid, competitive growth, synthetic complete medium (SC) PMID:23103169
- YDL023C: null, competitive growth, minimal medium, Relative fitness score: 0.978 PMID:18622397
- YDL032W: null, homozygous diploid, competitive growth, YPD PMID:23103169; null, homozygous diploid, competitive growth, glycerol medium (YPG) PMID:23103169; null, homozygous diploid, competitive growth, rich medium (YPD) w/6% ethanol (ETH) PMID:23103169; 2 more
- YDL034W: null, homozygous diploid, competitive growth, synthetic complete medium (SC) PMID:23103169; null, homozygous diploid, competitive growth, synthetic oak exudate medium (OAK) PMID:23103169
- YDL041W: null, homozygous diploid, competitive growth, YPD (16 h) PMID:16738548; null, homozygous diploid, competitive growth, YPD PMID:23103169; null, homozygous diploid, competitive growth, glycerol medium (YPG) PMID:23103169; 3 more
- YDL050C: null, homozygous diploid, competitive growth, synthetic oak exudate medium (OAK) PMID:23103169
- YDL062W: null, homozygous diploid, competitive growth, YPD (16 h) PMID:16738548; null, homozygous diploid, competitive growth, glycerol medium (YPG) PMID:23103169; null, homozygous diploid, competitive growth, synthetic complete medium (SC) PMID:23103169; 1 more
- YDL068W: null, homozygous diploid, competitive growth, YPD (16 h) PMID:16738548; null, homozygous diploid, competitive growth, YPD PMID:23103169; null, homozygous diploid, competitive growth, glycerol medium (YPG) PMID:23103169; 2 more
- YDL071C: null, competitive growth, minimal medium, Relative fitness score: 0.989 PMID:18622397; null, homozygous diploid, competitive growth, synthetic complete medium (SC) PMID:23103169; null, homozygous diploid, competitive growth, synthetic oak exudate medium (OAK) PMID:23103169
- YDL086W: null, competitive growth, minimal medium, Relative fitness score: 0.999 PMID:18622397
- YDL109C: null, competitive growth, minimal medium, Relative fitness score: 0.999 PMID:18622397
- YDL118W: null, homozygous diploid, competitive growth, YPD (16 h) PMID:16738548; null, competitive growth, minimal medium, Relative fitness score: 0.923 PMID:18622397; null, homozygous diploid, competitive growth, YPD PMID:23103169; 2 more
- YDL129W: null, competitive growth, minimal medium, Relative fitness score: 0.999 PMID:18622397
- YDL144C: null, competitive growth, minimal medium, Relative fitness score: 0.951 PMID:18622397
- YDL162C: null, competitive growth, minimal medium, Relative fitness score: 0.959 PMID:18622397; null, homozygous diploid, competitive growth, YPD PMID:23103169; null, homozygous diploid, competitive growth, glycerol medium (YPG) PMID:23103169; 3 more
- YDL172C: null, systematic mutation set, alkaline conditions (pH 8) PMID:12140549; null, competitive growth, minimal medium, Relative fitness score: 0.99 PMID:18622397; null, homozygous diploid, competitive growth, YPD PMID:23103169; 4 more
- YDL186W: null, competitive growth, minimal medium, Relative fitness score: 0.999 PMID:18622397
- YDL199C: null, competitive growth, minimal medium, Relative fitness score: 0.97 PMID:18622397
- YDL241W: null, competitive growth, minimal medium, Relative fitness score: 0.96 PMID:18622397
- YDL242W: null, competitive growth, minimal medium, Relative fitness score: 0.955 PMID:18622397
- YDR008C: null, systematic mutation set, alkaline conditions (pH 8) PMID:12140549; null, systematic mutation set, synthetic medium (minimal +his/leu/ura medium) PMID:12140549; null, systematic mutation set, synthetic medium (synthetic complete - trp medium) PMID:12140549; 3 more
- YDR010C (uncharacterized protein): null, competitive growth, minimal medium, Relative fitness score: 0.998 PMID:18622397
- YDR029W: null, competitive growth, minimal medium, Relative fitness score: 0.988 PMID:18622397
- YDR042C: null, competitive growth, minimal medium, Relative fitness score: 0.997 PMID:18622397
- YDR048C: null, competitive growth, minimal medium, Relative fitness score: 0.984 PMID:18622397; null, homozygous diploid, competitive growth, YPD PMID:23103169; null, homozygous diploid, competitive growth, glycerol medium (YPG) PMID:23103169; 3 more
- YDR109C: null, competitive growth, minimal medium, Relative fitness score: 0.946 PMID:18622397
- YDR114C: null, homozygous diploid, competitive growth, YPD (16 h) PMID:16738548; null, homozygous diploid, competitive growth, YPD PMID:23103169; null, homozygous diploid, competitive growth, glycerol medium (YPG) PMID:23103169; 2 more
- YDR124W: overexpression, competitive growth, decreased abundance within the barFLEX overexpression collection arrayed after 20 generations of poo PMID:23050238
- YDR133C: null, competitive growth, minimal medium, Relative fitness score: 0.994 PMID:18622397
- YDR149C: null, competitive growth, minimal medium, Relative fitness score: 0.922 PMID:18622397; null, homozygous diploid, competitive growth, YPD PMID:23103169; null, homozygous diploid, competitive growth, glycerol medium (YPG) PMID:23103169; 3 more
- YDR154C: null, competitive growth, minimal medium, Relative fitness score: 0.993 PMID:18622397
- YDR157W: null, systematic mutation set, synthetic medium (minimal +his/leu/ura medium) PMID:12140549; null, competitive growth, minimal medium, Relative fitness score: 0.97 PMID:18622397
- YDR193W: null, competitive growth, minimal medium, Relative fitness score: 0.999 PMID:18622397
- YDR199W: null, competitive growth, minimal medium, Relative fitness score: 0.997 PMID:18622397
- YDR203W: null, competitive growth, minimal medium, Relative fitness score: 0.932 PMID:18622397; null, homozygous diploid, competitive growth, glycerol medium (YPG) PMID:23103169; null, homozygous diploid, competitive growth, rich medium (YPD) w/6% ethanol (ETH) PMID:23103169; 2 more
- YDR209C: null, competitive growth, minimal medium, Relative fitness score: 0.996 PMID:18622397
- YDR230W: null, homozygous diploid, competitive growth, YPD PMID:23103169; null, homozygous diploid, competitive growth, glycerol medium (YPG) PMID:23103169; null, homozygous diploid, competitive growth, rich medium (YPD) w/6% ethanol (ETH) PMID:23103169; 1 more
